# MHC class II protein binding

Organism: Canis lupus familiaris
Source: Gene Ontology annotations
Aspect: molecular function
Evidence codes: IEA electronic annotation

Binding to a major histocompatibility complex class II molecule; a set of molecules displayed on cell surfaces that are responsible for lymphocyte recognition and antigen presentation.

Genes annotated directly: enables, IEA (4):
CD4 CD74 FCRL6 LAG3

Identifier: GO:0042289
Synonyms: major histocompatibility complex class II binding
Parent terms: is a MHC protein binding
